# phosphofructokinase activity

Organism: Sus scrofa
Source: Gene Ontology annotations
Aspect: molecular function
Evidence codes: IEA electronic annotation

Catalysis of the transfer of a phosphate group, usually from ATP, to a phosphofructose substrate molecule.

Genes annotated directly (1):
- PFKM (phosphofructokinase, muscle): enables, IEA

Further genes annotated to more specific terms (6):
PFKFB1, PFKFB2, PFKFB3, PFKFB4, PFKL, PFKP

Identifier: GO:0008443
Parent terms: is a phosphotransferase activity, alcohol group as acceptor; is a carbohydrate kinase activity
Child terms with annotated genes: 6-phosphofructokinase activity (3); 6-phosphofructo-2-kinase activity (4)
